Organism: Mus musculus
Source: singleCellBase
Tissue: Brain

Markers, PMID 32783944 (4):
- Dlx1 (distal-less homeobox 1)
- Dlx2 (distal-less homeobox 2)
- Ascl1 (achaete-scute family bHLH transcription factor 1)
- Egfr (epidermal growth factor receptor)

Cell type: Amplifying cells, Brain
Subtypes: Transit amplifying cells
Papers: Single-Cell Profiling Shows Murine Forebrain Neural Stem Cells Reacquire a Developmental State when Activated for Adult Neurogenesis
